Organism: Mus musculus
Source: DIANA-TarBase v9

Targets supported by HITS-CLIP (3):
- Bcl11b (B cell leukemia/lymphoma 11B)
- Kmt2a (lysine (K)-specific methyltransferase 2A)
- Nufip2 (nuclear FMR1 interacting protein 2)

microRNA: mmu-miR-7009-3p
